DINACICLIB
Homo sapiens, Harmonizome dataset DGIdb Drug Targets 2026

Link: https://dgidb.org/results?searchType=drug&searchTerms=DINACICLIB
Set type: drug
Association: protein-drug associations by data aggregation and curation
Measurement: association by data aggregation

Genes (8):
CCNE1 CDK9 CDK5 CDK1 CDK2 EML4 ALK MYC
